Relations of Homo sapiens RNF166 in curated interaction databases, through Pathway Commons

RNF166 interacts with ACP2 (BioGRID) [PMID 33961781]; ACY1 (BioGRID) [PMID 26186194]; AMOT (IntAct/BioGRID) [PMID 26186194, 28514442]; AMOTL1 (IntAct/BioGRID) [PMID 26186194, 28514442, 33961781]; APOC2 (BioGRID) [PMID 33961781]; AQP1 (BioGRID) [PMID 33961781]; ARMC10 (BioGRID) [PMID 33961781]; BABAM2 (BioGRID) [PMID 33961781]; BMP2K (BioGRID) [PMID 33961781]; BOLL (BioGRID) [PMID 33961781]; BRCC3 (BioGRID) [PMID 33961781]; C11orf24 (IntAct/BioGRID) [PMID 28514442, 33961781]; CACNG5 (IntAct/BioGRID) [PMID 28514442, 33961781]; CCDC85A (BioGRID) [PMID 33961781]; CENPF (IntAct/BioGRID) [PMID 26186194, 28514442]; CGA (BioGRID) [PMID 33961781]; CHD1L (IntAct/BioGRID) [PMID 26186194, 28514442, 33961781]; CLEC4E (IntAct/BioGRID) [PMID 28514442, 33961781]; CUL3 (BioGRID) [PMID 35563538]; CYLD (BioGRID) [PMID 33545631]; DDI2 (BioGRID) [PMID 33961781]; DEFB136 (BioGRID) [PMID 33961781]; EVA1B (BioGRID) [PMID 33961781]; FZR1 (BioGRID) [PMID 33306668]; GMDS (BioGRID) [PMID 26186194].
RNF166 interacts with HECTD2 (IntAct/BioGRID) [PMID 26186194, 28514442]; HERC2 (IntAct/BioGRID) [PMID 26186194, 28514442]; HLTF (BioGRID) [PMID 26186194, 33961781]; KIF1A (IntAct/BioGRID) [PMID 26186194, 28514442, 33961781]; LIG1 (IntAct/BioGRID) [PMID 26186194, 28514442]; LIG3 (IntAct/BioGRID) [PMID 28514442]; LTBR (IntAct/BioGRID) [PMID 26186194, 28514442, 33961781]; MAGEA1 (BioGRID) [PMID 25590999]; MAGEC2 (BioGRID) [PMID 25590999]; MAGEE2 (BioGRID) [PMID 25590999]; MATR3 (IntAct/BioGRID) [PMID 30021884]; MAVS (BioGRID) [PMID 26456228]; MKRN3 (IntAct/BioGRID) [PMID 22493164]; MPDZ (IntAct/BioGRID) [PMID 26186194, 28514442, 33961781]; NEURL4 (BioGRID) [PMID 26186194]; NF2 (IntAct/BioGRID) [PMID 26186194, 28514442, 33961781]; NUP35 (BioGRID) [PMID 26186194]; NUP54 (IntAct/BioGRID) [PMID 26186194, 28514442]; NUP58 (IntAct/BioGRID) [PMID 26186194, 28514442]; NUP98 (BioGRID) [PMID 26186194]; PARP1 (IntAct/BioGRID) [PMID 26186194, 28514442]; PARP11 (IntAct/BioGRID) [PMID 26186194, 28514442, 33961781]; PARP12 (IntAct/BioGRID) [PMID 28514442, 33961781]; PARP14 (BioGRID) [PMID 33961781]; PARP9 (BioGRID) [PMID 33961781].
RNF166 interacts with PATJ (IntAct/BioGRID) [PMID 26186194, 28514442, 33961781]; PLPP4 (BioGRID) [PMID 33961781]; PLPPR1 (IntAct/BioGRID) [PMID 28514442, 33961781]; PRKN (IntAct) [PMID 32814053]; RNF114 (IntAct/BioGRID) [PMID 28514442, 33961781]; RNF41 (IntAct/BioGRID) [PMID 22493164]; SNX3 (BioGRID) [PMID 33961781]; SQSTM1 (BioGRID) [PMID 27880896]; TARDBP (IntAct) [PMID 32814053]; TFCP2 (BioGRID) [PMID 26186194]; TIPARP (BioGRID) [PMID 33961781]; TJP1 (IntAct/BioGRID) [PMID 26186194, 28514442, 33961781]; TMEM192 (BioGRID) [PMID 33961781]; TNFAIP3 (IntAct/BioGRID) [PMID 28514442, 33961781]; TNFAIP6 (BioGRID) [PMID 33961781]; TNFRSF13B (IntAct/BioGRID) [PMID 28514442, 33961781]; TNKS (IntAct/BioGRID) [PMID 26186194, 28514442, 33961781]; TNKS2 (IntAct/BioGRID) [PMID 26186194, 28514442, 33961781]; TRAF3 (BioGRID) [PMID 26456228]; TRAF6 (BioGRID) [PMID 26456228]; TRIM39 (IntAct/BioGRID) [PMID 22493164]; TRIM9 (IntAct/BioGRID) [PMID 22493164]; UBB (BioGRID) [PMID 33961781]; UBE2D1 (IntAct/BioGRID) [PMID 19549727]; UBE2D2 (IntAct/BioGRID) [PMID 19549727, 33545631].
RNF166 interacts with UBE2D3 (IntAct/BioGRID) [PMID 19549727]; UBE2D4 (IntAct/BioGRID) [PMID 19549727, 32296183]; UBE2E1 (IntAct/BioGRID) [PMID 19549727]; UBE2E2 (IntAct/BioGRID) [PMID 19549727]; UBE2E3 (IntAct/BioGRID) [PMID 19549727]; UBE2H (IntAct/BioGRID) [PMID 19549727]; UBE2K (IntAct/BioGRID) [PMID 32296183]; UBE2U (IntAct/BioGRID) [PMID 19690564]; UBE2W (IntAct/BioGRID) [PMID 19549727]; UBE2Z (IntAct/BioGRID) [PMID 19549727]; USP2 (BioGRID) [PMID 23105109]; VPS11 (BioGRID) [PMID 26186194]; XAF1 (IntAct/BioGRID) [PMID 32296183, 33130818, 33961781]; XIAP (BioGRID) [PMID 33130818]; XRCC1 (IntAct/BioGRID) [PMID 26186194, 28514442]; ZNRD2 (BioGRID) [PMID 26186194].